Organism: Mus musculus
Source: Mouse Genome Informatics, Mammalian Phenotype annotations of single-gene genotypes

Genes whose perturbation gives this phenotype (1):
- Scn8a (sodium channel, voltage-gated, type VIII, alpha): Scn8a<dmu>/Scn8a<dmu> PMID:11532991

Phenotype: abnormal atrium endocardium morphology
any structural anomaly of the thin serous membrane, primarily composed of endothelial tissue, that lines the interior of the atria
Identifier: MP:0010492
Synonyms: abnormal atrial endocardium
Parent terms: is a abnormal heart atrium morphology; is a abnormal endocardium morphology
